Organism: Mus musculus
Source: MSigDB 2026.2.Mm, GO biological process

Members (8):
- Uox (urate oxidase)
- Ada (adenosine deaminase)
- Hprt1 (hypoxanthine phosphoribosyltransferase 1)
- Urad (ureidoimidazoline (2-oxo-4-hydroxy-4-carboxy-5) decarboxylase)
- Prps1 (phosphoribosyl pyrophosphate synthetase 1)
- Urah (urate (5-hydroxyiso-) hydrolase)
- Prps1l3 (phosphoribosyl pyrophosphate synthetase 1-like 3)
- Xdh (xanthine dehydrogenase)

Gene list: GOBP_HYPOXANTHINE_METABOLIC_PROCESS
hypoxanthine metabolic process
Exact source: GO:0046100
